pyrimidine nucleotide-sugar transmembrane transporter activity
Candida parapsilosis CDC317, Gene Ontology annotations

Enables the transfer of a pyrimidine nucleotide-sugar from one side of a membrane to the other. Pyrimidine nucleotide-sugars are pyrimidine nucleotides in glycosidic linkage with a monosaccharide or monosaccharide derivative.

Identifier: GO:0015165
Parent terms: is a nucleotide-sugar transmembrane transporter activity
Child terms with annotated genes: UDP-galactose transmembrane transporter activity (1)
Aspect: molecular function
Evidence codes: IEA electronic annotation

Genes annotated directly (1):
- CPAR2_503660 (uncharacterized protein): enables, IEA

Further genes annotated to more specific terms (1):
HUT1
